Organism: Mus musculus
Source: Gene Ontology annotations
Aspect: biological process
Evidence codes: IEA electronic annotation; ISO sequence orthology

Genes annotated directly (1):
- Gmnn (geminin): involved in, IEA; ISO

GO term: negative regulation of mitotic DNA replication initiation
Any process that stops, prevents or reduces the frequency, rate or extent of DNA replication initiation involved in mitotic DNA replication.
Identifier: GO:1903467
Synonyms: down regulation of DNA replication initiation involved in mitotic cell cycle DNA replication; down regulation of DNA replication initiation involved in mitotic DNA replication; down-regulation of DNA replication initiation involved in mitotic cell cycle DNA replication; down-regulation of DNA replication initiation involved in mitotic DNA replication; downregulation of DNA replication initiation involved in mitotic cell cycle DNA replication; downregulation of DNA replication initiation involved in mitotic DNA replication
Parent terms: is a negative regulation of DNA-templated DNA replication initiation; is a negative regulation of mitotic cell cycle DNA replication; is a regulation of mitotic DNA replication initiation
Regulates: negatively regulates mitotic DNA replication initiation
